GO term: negative regulation of epidermal growth factor receptor signaling pathway
Species: Macaca mulatta
Database: Gene Ontology annotations
Description: Any process that stops, prevents, or reduces the frequency, rate or extent of epidermal growth factor receptor signaling pathway activity.
Identifier: GO:0042059
Synonyms: down regulation of epidermal growth factor receptor signaling pathway; down-regulation of epidermal growth factor receptor signaling pathway; downregulation of epidermal growth factor receptor signaling pathway; negative regulation of EGF receptor signaling pathway; negative regulation of EGF receptor signalling pathway; negative regulation of EGFR signaling pathway
Parent terms: is a regulation of epidermal growth factor receptor signaling pathway; is a negative regulation of ERBB signaling pathway
Regulates: negatively regulates epidermal growth factor receptor signaling pathway
Child terms with annotated genes: epidermal growth factor catabolic process (1); negative regulation of epidermal growth factor-activated receptor activity (1)
Aspect: biological process
Evidence codes: IBA biological aspect of ancestor; IEA electronic annotation

Genes annotated directly: involved in, IEA (10):
EGFR, ERRFI1, ITGA1, MVP, NUP62, PTPN2, PTPRJ, RNF126, SH3GL2, TSG101

Genes annotated directly: involved in, IBA; IEA (4):
CBL, CBLC, RNF115, ZFYVE28

Genes annotated directly: involved in, IBA (5):
CBLB, SPRY1, SPRY2, SPRY3, SPRY4

Further genes annotated to more specific terms (1):
RAB7A
